GO term: positive regulation of cellular response to oxidative stress
Species: Arabidopsis thaliana
Database: Gene Ontology annotations
Description: Any process that activates or increases the frequency, rate or extent of cellular response to oxidative stress.
Identifier: GO:1900409
Synonyms: up regulation of cellular response to oxidative stress; up-regulation of cellular response to oxidative stress; upregulation of cellular response to oxidative stress
Parent terms: is a positive regulation of cellular process; is a regulation of cellular response to oxidative stress; is a positive regulation of response to oxidative stress
Regulates: positively regulates cellular response to oxidative stress
Aspect: biological process
Evidence codes: IDA direct assay

Genes annotated directly (2):
- DJ1A (Class I glutamine amidotransferase-like superfamily protein): involved in, IDA PMID:20406884
- NAC13 (NAC domain protein 13): involved in, IDA PMID:24045019
